Organism: Rattus norvegicus
Source: Gene Ontology annotations
Aspect: biological process
Evidence codes: IMP mutant phenotype

Genes annotated directly (2):
- Ccr5 (C-C motif chemokine receptor 5): involved in, IMP PMID:20940264
- Oga (O-GlcNAcase): involved in, IMP PMID:19139380

Further genes annotated to more specific terms (74):
Hspa8, Slc22a13, Itgam, Sh2d1a, Il18rap, Hspa1a, Cadm1, RT1-A, RT1-A1, Tyrobp, Lag3, Nectin2, Klre1, Stat5b, Stx7, Cd5l, Bid, Cyrib, Il23a, Sell, RT1-CE5, B2m, LOC120093164, Raet1l, Mr1,
Xcl1, Sh2d1b2, Vav1, RT1-CE16, Foxo1, Cd1d1, Stat5a, Il12a, Pvr, Spi1, Ptprc, H2-m10.6l, Hspa1b, RT1-M2, Klrh1, Klrk1, Stap1, Ap1g1, Klrd1, P2rx7, Tap2, Il12b, Azgp1, Cd160, RT1-M6-2,
Fadd, Klri1, Ccl2, Ncr3, Rasgrp1, Pik3c3, Klrc1, LOC120098769, Crtam, Klrc2, Ly49s3, Lamp1, RT1-Db1, Raet1ll1, Klri2, Il21, H60al, Gimap5, Cd226, RT1-A2, RT1-M1-5, Raet1d, Slamf6, RT1-Da

GO term: positive regulation of cell killing
Any process that activates or increases the frequency, rate or extent of cell killing.
Identifier: GO:0031343
Synonyms: up regulation of cell killing; up-regulation of cell killing; upregulation of cell killing
Parent terms: is a regulation of cell killing; is a positive regulation of cellular process
Regulates: positively regulates cell killing
Child terms with annotated genes: positive regulation of leukocyte mediated cytotoxicity (72); positive regulation of complement-dependent cytotoxicity (2)
